PMC6676344 F2
Homo sapiens, Enrichr library PFOCR Pathways 2023

Study: PMC6676344
Set type: genes read from a pathway figure of a published paper
Resource: https://pfocr.wikipathways.org/

Genes (13):
- BAX (BCL2 associated X, apoptosis regulator)
- TIMP2 (TIMP metallopeptidase inhibitor 2)
- PTEN (phosphatase and tensin homolog)
- MMP2 (matrix metallopeptidase 2)
- SRC (SRC proto-oncogene, non-receptor tyrosine kinase)
- TIMP1 (TIMP metallopeptidase inhibitor 1)
- STAT3 (signal transducer and activator of transcription 3)
- IGF1R (insulin like growth factor 1 receptor)
- EPHB3 (EPH receptor B3)
- CDK4 (cyclin dependent kinase 4)
- FGF2 (fibroblast growth factor 2)
- FGFR2 (fibroblast growth factor receptor 2)
- CDK2 (cyclin dependent kinase 2)
